# Serpentine fibula polycystic kidney syndrome

Organism: Homo sapiens
Source: Enrichr library Rare Diseases AutoRIF ARCHS4 Predictions
Set type: genes associated with a disease
Resource: https://amp.pharm.mssm.edu/geneshot/

Genes (200):
ABCC1, ABL1, ACTN1, ACTN4, ADAM9, ADGRA2, AFAP1, AGRN, AHNAK, AKT1, AMOTL1, ANKRD52, ARHGAP35, ARHGEF17, ATP2B4, BCAR1, BCL9L, BLTP2, BMP1, CALD1, CALR, CAPN2, CAVIN1, CCN1, CCND1,
CD151, CDC42BPB, CENPB, CHPF2, CHST3, CIC, CKAP4, CLIC4, CNOT12, COL12A1, COL16A1, COL18A1, COL1A1, COL4A2, COL5A1, COL5A2, COL6A1, COL6A2, CRIM1, CRTAP, CSRP1, CTNNA1, CYTH3, DAG1, DAPK3,
DYNC1H1, ECE1, EFEMP2, EHD2, EIF4G1, EMILIN1, ESYT2, EVC, EXT1, FAM120A, FBN1, FKBP10, FLII, FLNA, FN1, FRMD6, FSTL1, GALNT10, GALNT2, GANAB, GAS6, GCN1, GNG12, GPC1, GPR107,
GTF3C1, HDLBP, HEG1, HUWE1, IGF2R, INF2, INPPL1, INTS1, IRS1, ITGA3, ITGB1, ITGB5, ITPR3, JCAD, KANK2, KDM5C, KIF13A, KIF1C, KIRREL1, LAMB1, LAMB2, LAMC1, LAMP1, LASP1, LMNA,
LOXL1, LOXL2, LRP1, LRRC59, LTBP2, MAP4, MARVELD1, MFGE8, MICAL2, MMP14, MOGS, MPRIP, MRC2, MXRA8, MYH9, MYL9, MYLK, MYO1C, MYOF, NACC1, NCOR2, NDST1, NEK7, NFE2L1, NIBAN2,
NOP9, NOTCH2, NUMA1, OSMR, PALM2AKAP2, PARVA, PCDHGB5, PCNX3, PDGFRB, PDLIM7, PHRF1, PIEZO1, PKM, PLCB3, PLEC, PLOD1, PLXNA1, PLXNB2, POFUT2, PRRC2A, PTK7, PVR, PXDN, PXN, RAB11FIP5,
RAD23B, RPS6KA4, RRBP1, SCAF1, SCARF2, SCRIB, SDF4, SEC16A, SEC61A1, SELENON, SEPTIN9, SERPINH1, SH3BP4, SH3PXD2A, SH3PXD2B, SHC1, SKI, SLC12A4, SLC39A7, SLC4A2, SMTN, SNX33, SUPT6H, SURF4, SYDE1,
TAGLN, TAOK2, TBC1D9B, TEAD1, TFE3, THBS1, TIMP2, TLN1, TMEM184B, TNFRSF12A, TNRC18, TPM4, TRAM2, TRIO, TUBB6, UBE3C, UBR4, UPF1, VASN, VCL, WDR1, YAP1, ZC3H7B, ZDHHC5, ZNF469
